Elevated expression in fibroblast (brain cell type)
Homo sapiens, Human Protein Atlas

Genes (665):
- MROH2B: (cell type enhanced, 1.2 nCPM)
- CCN4: (cell type enhanced, 65.5 nCPM)
- COL1A1: (group enriched, 118.6 nCPM)
- C9: (cell type enhanced, 8.7 nCPM)
- MXRA8: (cell type enhanced, 128.9 nCPM)
- NR2E3: (cell type enhanced, 4.1 nCPM)
- SCN4A: (cell type enriched, 36.6 nCPM)
- CXCL12: (cell type enhanced, 282.1 nCPM)
- TNFRSF19: (cell type enriched, 391.1 nCPM)
- MGP: (group enriched, 249.1 nCPM)
- CXCL6: (cell type enriched, 2.9 nCPM)
- HCAR1: (cell type enhanced, 7.4 nCPM)
- LDLRAD3: (cell type enhanced, 579.3 nCPM)
- FGL2: (group enriched, 105.0 nCPM)
- ADGRA2: (cell type enhanced, 101.6 nCPM)
- KLF5: (cell type enhanced, 61.3 nCPM)
- THSD4: (group enriched, 1030.1 nCPM)
- S1PR3: (group enriched, 31.0 nCPM)
- BTBD19: (cell type enhanced, 19.2 nCPM)
- OLFML2B: (group enriched, 29.3 nCPM)
- FOXF2: (group enriched, 52.6 nCPM)
- CCDC86: (cell type enhanced, 13.2 nCPM)
- SPTLC3: (group enriched, 136.5 nCPM)
- NT5E: (group enriched, 112.0 nCPM)
- ARSL: (cell type enhanced, 22.2 nCPM)
- STRA6 (signaling receptor and transporter of retinol STRA6): (group enriched, 15.2 nCPM)
- ACADL: (cell type enriched, 149.5 nCPM)
- PAPLN: (cell type enhanced, 84.5 nCPM)
- GDF5: (cell type enriched, 15.7 nCPM)
- MXRA5: (group enriched, 49.9 nCPM)
- MYO7A: (group enriched, 18.0 nCPM)
- ITPR3: (group enriched, 28.7 nCPM)
- SERPINH1: (cell type enhanced, 57.2 nCPM)
- TGFBR3: (cell type enhanced, 801.1 nCPM)
- NBL1 (NBL1, DAN family BMP antagonist): (cell type enhanced, 193.3 nCPM)
- PLSCR4: (group enriched, 170.5 nCPM)
- OGN: (cell type enriched, 320.5 nCPM)
- ARHGAP28: (cell type enhanced, 117.6 nCPM)
- ITIH2: (cell type enriched, 184.1 nCPM)
- NUPR1: (group enriched, 58.5 nCPM)
- FOXC2: (group enriched, 76.7 nCPM)
- RARRES2: (group enriched, 84.9 nCPM)
- WNT9A: (group enriched, 35.5 nCPM)
- IFITM2: (group enriched, 238.1 nCPM)
- OR10AC1: (cell type enhanced, 1.6 nCPM)
- SCT: (cell type enhanced, 1.2 nCPM)
- OMD: (group enriched, 134.5 nCPM)
- FOXC1: (group enriched, 109.9 nCPM)
- PTN: (cell type enhanced, 1570.4 nCPM)
- OR2A1: (cell type enhanced, 1.1 nCPM)
- PTGFR: (cell type enhanced, 212.7 nCPM)
- PODN: (cell type enhanced, 55.8 nCPM)
- FKBP10 (FKBP prolyl isomerase 10): (cell type enhanced, 49.8 nCPM)
- TWIST2: (cell type enhanced, 51.9 nCPM)
- ALX1: (cell type enhanced, 2.3 nCPM)
- FAT4: (cell type enhanced, 165.0 nCPM)
- LAMC3: (group enriched, 382.9 nCPM)
- RASL11B: (cell type enhanced, 12.2 nCPM)
- LBX2 (ladybird homeobox 2): (cell type enhanced, 1.7 nCPM)
- NFATC4: (group enriched, 64.9 nCPM)
- PLD1: (group enriched, 598.4 nCPM)
- DSP: (group enriched, 58.6 nCPM)
- CREB3L2: (cell type enhanced, 202.4 nCPM)
- COL8A2: (group enriched, 14.1 nCPM)
- ECHDC3: (cell type enhanced, 21.3 nCPM)
- TM4SF1: (group enriched, 68.4 nCPM)
- KANK2: (group enriched, 189.1 nCPM)
- SIX5: (group enriched, 15.6 nCPM)
- NTRK3: (cell type enhanced, 2426.8 nCPM)
- RRAS: (group enriched, 36.2 nCPM)
- FBLN1: (group enriched, 764.6 nCPM)
- COL12A1: (cell type enhanced, 393.2 nCPM)
- CCND1 (cyclin D1): (group enriched, 34.7 nCPM)
- MAT1A: (cell type enhanced, 4.9 nCPM)
- GGT1: (group enriched, 2.3 nCPM)
- SLC41A1: (cell type enhanced, 124.1 nCPM)
- LEPR: (group enriched, 492.0 nCPM)
- CDC42EP5: (cell type enhanced, 32.6 nCPM)
- FOXL1: (group enriched, 13.9 nCPM)
- SYTL4: (cell type enhanced, 100.8 nCPM)
- RAB7B: (cell type enhanced, 20.1 nCPM)
- SVIL: (cell type enhanced, 948.5 nCPM)
- GSN: (group enriched, 740.1 nCPM)
- TBX15 (T-box transcription factor 15): (group enriched, 74.2 nCPM)
- FMO4 (flavin containing dimethylaniline monoxygenase 4): (cell type enhanced, 30.6 nCPM)
- YAP1: (group enriched, 351.3 nCPM)
- NDC80: (group enriched, 7.8 nCPM)
- FOXD1: (group enriched, 105.5 nCPM)
- EVC2: (group enriched, 57.2 nCPM)
- TSKU: (cell type enhanced, 26.7 nCPM)
- ZIC2 (Zic family zinc finger 2): (cell type enhanced, 151.7 nCPM)
- CLDND2: (cell type enhanced, 1.0 nCPM)
- F2R: (cell type enhanced, 35.2 nCPM)
- AFAP1L1: (group enriched, 45.2 nCPM)
- APOB: (cell type enriched, 14.7 nCPM)
- ANGPTL5: (cell type enhanced, 34.0 nCPM)
- SLC47A1: (cell type enhanced, 110.9 nCPM)
- MMP14: (cell type enhanced, 38.1 nCPM)
- APOL1 (apolipoprotein L1): (group enriched, 19.2 nCPM)
- SMIM3: (group enriched, 29.3 nCPM)
- LPAR1: (group enriched, 336.6 nCPM)
- TULP1: (cell type enriched, 4.0 nCPM)
- SERPING1: (group enriched, 154.2 nCPM)
- CYBRD1: (cell type enhanced, 169.3 nCPM)
- ADAMTS7: (group enriched, 6.1 nCPM)
- RTP4: (cell type enhanced, 6.9 nCPM)
- TCN2: (group enriched, 36.5 nCPM)
- ALDH1A2: (group enriched, 435.4 nCPM)
- FAM180A: (cell type enriched, 28.1 nCPM)
- COL3A1: (cell type enhanced, 216.1 nCPM)
- ADAMTS15: (group enriched, 24.7 nCPM)
- TIMP3: (group enriched, 1119.7 nCPM)
- CTSK: (cell type enhanced, 46.2 nCPM)
- MCTP2: (cell type enhanced, 177.1 nCPM)
- FAS: (group enriched, 29.7 nCPM)
- PROSER2: (cell type enhanced, 29.8 nCPM)
- PAQR5: (cell type enhanced, 49.7 nCPM)
- PPFIBP1: (cell type enhanced, 894.3 nCPM)
- EXOC3L4: (cell type enhanced, 2.3 nCPM)
- SFRP2: (cell type enriched, 67.1 nCPM)
- NTRK1: (cell type enhanced, 21.3 nCPM)
- RAB3IL1: (cell type enhanced, 32.7 nCPM)
- EFCC1: (cell type enhanced, 51.5 nCPM)
- CRABP2: (cell type enhanced, 19.1 nCPM)
- PTGIS: (cell type enhanced, 95.5 nCPM)
- STEAP4: (cell type enriched, 39.7 nCPM)
- LOXL4: (cell type enriched, 39.9 nCPM)
- ITIH5: (cell type enhanced, 1370.1 nCPM)
- SOAT2: (group enriched, 2.4 nCPM)
- SLC44A3: (cell type enhanced, 30.3 nCPM)
- SCN7A: (cell type enhanced, 109.9 nCPM)
- MFAP2: (cell type enriched, 1.5 nCPM)
- IL15RA: (group enriched, 30.5 nCPM)
- OLFML2A: (group enriched, 69.4 nCPM)
- EGFLAM: (cell type enhanced, 23.2 nCPM)
- CPT1A: (cell type enhanced, 115.9 nCPM)
- GSC: (cell type enriched, 2.2 nCPM)
- IFITM3: (group enriched, 222.7 nCPM)
- OLFML3: (group enriched, 125.7 nCPM)
- F13A1: (cell type enhanced, 174.2 nCPM)
- ACSS3: (group enriched, 278.4 nCPM)
- RASEF: (cell type enhanced, 50.6 nCPM)
- SLFN11 (schlafen family member 11): (cell type enhanced, 37.4 nCPM)
- HELZ2: (cell type enhanced, 15.8 nCPM)
- ADAM33: (cell type enhanced, 143.9 nCPM)
- SNAI1: (cell type enhanced, 3.6 nCPM)
- STARD8: (cell type enhanced, 34.2 nCPM)
- KLHL33: (cell type enhanced, 4.8 nCPM)
- ACTL8: (cell type enhanced, 1.1 nCPM)
- PLXNC1: (cell type enhanced, 346.8 nCPM)
- LIF: (cell type enhanced, 1.1 nCPM)
- FOXQ1: (cell type enhanced, 37.2 nCPM)
- DCDC2C (doublecortin domain containing 2C): (cell type enhanced, 90.0 nCPM)
- PRG4 (proteoglycan 4): (cell type enriched, 6.2 nCPM)
- FCGRT: (cell type enhanced, 65.1 nCPM)
- ADH1B: (group enriched, 44.1 nCPM)
- PTGDS: (cell type enhanced, 3342.5 nCPM)
- FZD10: (group enriched, 10.2 nCPM)
- RNASE4: (cell type enhanced, 14.6 nCPM)
- KCNE3: (group enriched, 18.0 nCPM)
- CTHRC1: (cell type enhanced, 37.5 nCPM)
- ATOH8: (group enriched, 11.2 nCPM)
- TMEM132C: (cell type enhanced, 1153.2 nCPM)
- CCR9 (C-C motif chemokine receptor 9): (cell type enriched, 8.0 nCPM)
- LTBP2: (cell type enriched, 154.4 nCPM)
- PRRX1: (group enriched, 764.3 nCPM)
- VAMP5: (cell type enhanced, 61.3 nCPM)
- BGN (biglycan): (group enriched, 196.0 nCPM)
- CPZ: (cell type enhanced, 28.3 nCPM)
- GSTM5: (group enriched, 22.8 nCPM)
- HTRA3: (cell type enriched, 15.3 nCPM)
- PTER: (group enriched, 19.8 nCPM)
- BMP2: (cell type enhanced, 41.7 nCPM)
- NPR3: (cell type enhanced, 12.7 nCPM)
- TMEM204: (cell type enhanced, 52.3 nCPM)
- KREMEN1: (cell type enhanced, 168.8 nCPM)
- GNRH1: (cell type enhanced, 30.2 nCPM)
- SYNGR2 (synaptogyrin 2): (group enriched, 17.5 nCPM)
- ANTXR2: (cell type enhanced, 431.8 nCPM)
- TDRD1: (cell type enhanced, 8.1 nCPM)
- KCNJ15: (cell type enhanced, 1.2 nCPM)
- EMP1: (cell type enhanced, 80.4 nCPM)
- NGF: (cell type enhanced, 60.5 nCPM)
- PDZRN3: (cell type enhanced, 2333.9 nCPM)
- LRRN4CL: (group enriched, 19.6 nCPM)
- PLEKHG2: (group enriched, 28.8 nCPM)
- SGCA: (group enriched, 13.5 nCPM)
- ZCCHC24: (cell type enhanced, 280.3 nCPM)
- NR2F1: (cell type enhanced, 801.9 nCPM)
- FMOD: (cell type enriched, 136.2 nCPM)
- SLC22A2: (cell type enriched, 27.0 nCPM)
- AOX1: (cell type enhanced, 27.9 nCPM)
- OLAH: (cell type enhanced, 6.9 nCPM)
- CLN8: (cell type enhanced, 4.7 nCPM)
- CDH1 (cadherin 1): (group enriched, 17.4 nCPM)
- TMDD1: (cell type enhanced, 2.7 nCPM)
- AADACL2: (cell type enhanced, 1.5 nCPM)
- MMP2: (cell type enriched, 151.1 nCPM)
- WNT16: (group enriched, 18.1 nCPM)
- ECM2: (group enriched, 242.1 nCPM)
- SRPX2: (group enriched, 315.7 nCPM)
- IGFBP2: (cell type enhanced, 151.1 nCPM)
- HSD11B1: (cell type enhanced, 151.2 nCPM)
- KIFC1: (cell type enhanced, 2.8 nCPM)
- HFE: (cell type enhanced, 13.4 nCPM)
- CYP39A1 (cytochrome P450 family 39 subfamily A member 1): (cell type enhanced, 31.0 nCPM)
- ABCA9 (ATP binding cassette subfamily A member 9): (group enriched, 1809.6 nCPM)
- FAM240C: (cell type enhanced, 2.4 nCPM)
- WWTR1: (cell type enhanced, 464.9 nCPM)
- HOXB2: (cell type enhanced, 16.0 nCPM)
- RDH10: (cell type enhanced, 39.5 nCPM)
- GPRC5A (G protein-coupled receptor class C group 5 member A): (cell type enhanced, 11.7 nCPM)
- CR1: (cell type enhanced, 7.1 nCPM)
- FOXD2: (group enriched, 14.2 nCPM)
- CLEC1A: (group enriched, 81.1 nCPM)
- FHL3: (cell type enhanced, 21.5 nCPM)
- UAP1: (group enriched, 81.3 nCPM)
- TNS2: (cell type enhanced, 187.5 nCPM)
- PRDM6: (cell type enhanced, 85.8 nCPM)
- C16orf89: (group enriched, 69.4 nCPM)
- CASP12: (cell type enhanced, 12.0 nCPM)
- ASS1: (cell type enhanced, 42.9 nCPM)
- KCNE4: (cell type enhanced, 270.6 nCPM)
- SPSB1: (cell type enhanced, 42.4 nCPM)
- ADAMTS8: (cell type enhanced, 55.0 nCPM)
- HOXA1: (cell type enhanced, 1.2 nCPM)
- FBXO24: (cell type enhanced, 8.7 nCPM)
- PCOLCE: (cell type enriched, 156.7 nCPM)
- IGFBP6: (cell type enriched, 333.0 nCPM)
- SULT1E1: (cell type enriched, 11.3 nCPM)
- FLVCR2: (group enriched, 391.0 nCPM)
- PLOD1: (group enriched, 72.1 nCPM)
- CPXM1: (cell type enriched, 13.6 nCPM)
- PLAC9 (placenta associated 9): (group enriched, 94.7 nCPM)
- CPED1: (group enriched, 554.3 nCPM)
- ABCA8 (ATP binding cassette subfamily A member 8): (group enriched, 1081.1 nCPM)
- AGMO: (cell type enhanced, 46.4 nCPM)
- FMO1: (group enriched, 4.0 nCPM)
- ITGA10: (cell type enhanced, 123.0 nCPM)
- TCF21 (transcription factor 21): (cell type enhanced, 6.0 nCPM)
- S100A13: (cell type enhanced, 61.3 nCPM)
- PTGDR: (group enriched, 129.4 nCPM)
- MVP: (cell type enhanced, 46.9 nCPM)
- SMAGP: (cell type enhanced, 11.5 nCPM)
- CDSN: (group enriched, 4.3 nCPM)
- PLEKHG1: (cell type enhanced, 371.7 nCPM)
- CDC20B: (group enriched, 6.5 nCPM)
- TFPI: (group enriched, 151.6 nCPM)
- CCDC192: (cell type enhanced, 76.0 nCPM)
- CHST14: (group enriched, 6.9 nCPM)
- DAB2 (DAB adaptor protein 2): (cell type enhanced, 19.5 nCPM)
- LAMC1: (cell type enhanced, 657.7 nCPM)
- APCDD1: (cell type enhanced, 340.2 nCPM)
- ITPRIP: (group enriched, 17.6 nCPM)
- ADGRD1: (cell type enhanced, 194.7 nCPM)
- NR2F2: (group enriched, 309.0 nCPM)
- BST1: (cell type enhanced, 14.5 nCPM)
- C22orf31: (cell type enhanced, 1.9 nCPM)
- CCL26: (group enriched, 6.7 nCPM)
- S100A11: (group enriched, 80.9 nCPM)
- MRGPRF: (group enriched, 26.4 nCPM)
- SMO: (group enriched, 22.7 nCPM)
- CDC42EP2: (cell type enhanced, 15.7 nCPM)
- KDELR3: (cell type enhanced, 6.6 nCPM)
- CCDC194: (cell type enhanced, 1.0 nCPM)
- PSORS1C1: (cell type enhanced, 11.2 nCPM)
- ABCA10: (cell type enriched, 1346.6 nCPM)
- CNN2: (group enriched, 20.7 nCPM)
- PAMR1 (peptidase domain containing associated with muscle regeneration 1): (group enriched, 235.6 nCPM)
- GPX8: (cell type enhanced, 29.5 nCPM)
- A4GALT: (group enriched, 52.5 nCPM)
- RANBP3L: (cell type enhanced, 355.3 nCPM)
- CLDN11: (cell type enhanced, 1.1 nCPM)
- USP53: (cell type enhanced, 1030.6 nCPM)
- ENG: (cell type enhanced, 178.6 nCPM)
- FAM43A: (cell type enhanced, 67.5 nCPM)
- SLC22A6 (solute carrier family 22 member 6): (cell type enhanced, 24.8 nCPM)
- ADM: (group enriched, 25.3 nCPM)
- RADIL: (cell type enhanced, 90.4 nCPM)
- AKR1C2: (cell type enriched, 183.3 nCPM)
- FKBP5: (cell type enhanced, 344.6 nCPM)
- FAM114A1: (cell type enhanced, 134.9 nCPM)
- IL6R: (cell type enhanced, 101.8 nCPM)
- TSPAN18: (cell type enhanced, 100.4 nCPM)
- BPI: (group enriched, 3.8 nCPM)
- RASSF2: (group enriched, 69.9 nCPM)
- CYP4B1: (group enriched, 6.4 nCPM)
- ABCA1: (cell type enhanced, 338.6 nCPM)
- COL18A1: (cell type enhanced, 463.1 nCPM)
- SLC2A2: (cell type enhanced, 4.6 nCPM)
- ZNF676: (cell type enhanced, 51.7 nCPM)
- AHNAK: (cell type enhanced, 243.7 nCPM)
- IL1R1: (cell type enhanced, 120.4 nCPM)
- BATF2: (cell type enhanced, 4.9 nCPM)
- PLA2R1: (cell type enhanced, 249.4 nCPM)
- KCTD9: (cell type enhanced, 210.2 nCPM)
- ALX4: (cell type enhanced, 39.6 nCPM)
- FBLN2: (cell type enriched, 337.3 nCPM)
- SYDE1: (cell type enhanced, 23.3 nCPM)
- KIAA1755: (cell type enhanced, 470.3 nCPM)
- NKD2: (cell type enhanced, 42.9 nCPM)
- SALL4: (cell type enhanced, 3.2 nCPM)
- NTF3: (cell type enhanced, 23.2 nCPM)
- IGFBP4: (cell type enhanced, 99.7 nCPM)
- WEE1: (cell type enhanced, 18.4 nCPM)
- MLPH: (cell type enriched, 54.2 nCPM)
- SLC2A10: (cell type enhanced, 45.6 nCPM)
- PDLIM4 (PDZ and LIM domain 4): (group enriched, 15.6 nCPM)
- GUCY2F: (cell type enriched, 24.3 nCPM)
- NOX4: (cell type enhanced, 36.1 nCPM)
- PRELP: (group enriched, 376.0 nCPM)
- MPZL2: (group enriched, 9.5 nCPM)
- TMEM200B: (group enriched, 14.8 nCPM)
- SYNE2 (spectrin repeat containing nuclear envelope protein 2): (group enriched, 260.4 nCPM)
- WNT4: (cell type enriched, 77.1 nCPM)
- EBF3: (cell type enhanced, 38.1 nCPM)
- TCIRG1: (group enriched, 15.4 nCPM)
- PDPN: (group enriched, 21.6 nCPM)
- CLIC1: (group enriched, 25.4 nCPM)
- C1R: (cell type enriched, 154.8 nCPM)
- TIMP1: (cell type enhanced, 110.8 nCPM)
- CARD6: (cell type enhanced, 16.5 nCPM)
- RBMS3: (cell type enhanced, 5086.8 nCPM)
- WNT6: (cell type enhanced, 14.3 nCPM)
- DDR2: (cell type enhanced, 253.8 nCPM)
- COL6A1: (cell type enhanced, 299.8 nCPM)
- SLC26A2: (cell type enhanced, 186.8 nCPM)
- PLBD1: (group enriched, 26.5 nCPM)
- CES1: (cell type enhanced, 1.5 nCPM)
- SSC5D: (cell type enhanced, 40.1 nCPM)
- DNMBP: (cell type enhanced, 159.7 nCPM)
- SCARA5: (group enriched, 57.4 nCPM)
- PAX9: (cell type enhanced, 1.1 nCPM)
- KDR: (group enriched, 55.5 nCPM)
- SLC26A7: (cell type enhanced, 41.6 nCPM)
- APOL4: (cell type enhanced, 5.4 nCPM)
- FRMD7: (cell type enhanced, 4.4 nCPM)
- SMTNL2: (cell type enhanced, 3.6 nCPM)
- C5orf58: (cell type enhanced, 2.7 nCPM)
- CYP1B1: (cell type enriched, 507.2 nCPM)
- COLEC12: (group enriched, 2125.1 nCPM)
- KCNMB1: (group enriched, 70.5 nCPM)
- TLR3: (cell type enhanced, 9.6 nCPM)
- ISLR2: (cell type enhanced, 35.4 nCPM)
- CD177: (cell type enriched, 22.8 nCPM)
- SLC16A6: (group enriched, 64.8 nCPM)
- FAM20A: (group enriched, 205.2 nCPM)
- SQOR: (group enriched, 18.8 nCPM)
- LONRF3: (cell type enhanced, 76.1 nCPM)
- CALHM5: (group enriched, 14.1 nCPM)
- FGF7 (fibroblast growth factor 7): (cell type enhanced, 7.4 nCPM)
- GJD3: (cell type enriched, 4.2 nCPM)
- ZIC1: (cell type enhanced, 888.0 nCPM)
- LAMA4: (cell type enhanced, 897.8 nCPM)
- GXYLT2: (cell type enhanced, 125.4 nCPM)
- SPRY4: (cell type enhanced, 101.7 nCPM)
- ISLR: (cell type enriched, 355.3 nCPM)
- FLG: (cell type enhanced, 2.8 nCPM)
- B4GALNT2 (beta-1,4-N-acetyl-galactosaminyltransferase 2 (SID blood group)): (cell type enhanced, 1.8 nCPM)
- TMEM37: (cell type enhanced, 4.2 nCPM)
- GPC3: (cell type enriched, 244.5 nCPM)
- PDLIM1: (cell type enhanced, 57.8 nCPM)
- CCL2: (cell type enhanced, 54.4 nCPM)
- LGALS3: (cell type enhanced, 89.4 nCPM)
- MMP19 (matrix metallopeptidase 19): (cell type enriched, 6.4 nCPM)
- NKX6-1: (group enriched, 20.3 nCPM)
- COL4A5 (collagen type IV alpha 5 chain): (cell type enhanced, 340.6 nCPM)
- CXCL10: (group enriched, 2.3 nCPM)
- PLAU (plasminogen activator, urokinase): (group enriched, 17.4 nCPM)
- TMEM171 (transmembrane protein 171): (cell type enhanced, 8.4 nCPM)
- SULT1C2: (group enriched, 14.8 nCPM)
- SIX1: (group enriched, 17.3 nCPM)
- SIPA1: (group enriched, 13.7 nCPM)
- ABCA6: (cell type enriched, 623.5 nCPM)
- CXCL8 (C-X-C motif chemokine ligand 8): (cell type enhanced, 3.7 nCPM)
- LRRC17: (cell type enhanced, 81.2 nCPM)
- SLC7A11: (group enriched, 1249.8 nCPM)
- KCNK5: (cell type enhanced, 1.5 nCPM)
- RCN3: (group enriched, 22.3 nCPM)
- ARHGAP29: (cell type enhanced, 1091.2 nCPM)
- ALDH1A3: (cell type enhanced, 24.1 nCPM)
- DDX43: (cell type enhanced, 9.0 nCPM)
- ZNF728: (cell type enhanced, 12.7 nCPM)
- TNNC1: (cell type enhanced, 4.7 nCPM)
- RNF220: (cell type enhanced, 3004.9 nCPM)
- INSRR: (group enriched, 15.9 nCPM)
- ARHGEF5: (cell type enhanced, 2.6 nCPM)
- TGFBR2: (group enriched, 371.1 nCPM)
- EVA1B: (group enriched, 44.3 nCPM)
- SFRP4: (cell type enhanced, 102.1 nCPM)
- TRABD2B: (group enriched, 54.4 nCPM)
- ATP1A2: (cell type enhanced, 1690.7 nCPM)
- NDNF: (cell type enhanced, 27.8 nCPM)
- TNN: (cell type enriched, 22.0 nCPM)
- SLC40A1: (cell type enhanced, 99.8 nCPM)
- FGFR4 (fibroblast growth factor receptor 4): (cell type enriched, 21.8 nCPM)
- GATA6: (cell type enhanced, 17.7 nCPM)
- LTBR: (cell type enhanced, 32.7 nCPM)
- TDRD15: (cell type enhanced, 8.2 nCPM)
- DACT1: (cell type enhanced, 12.8 nCPM)
- ADAMTS12: (cell type enriched, 507.6 nCPM)
- SERTAD4: (cell type enhanced, 32.8 nCPM)
- THBS2: (group enriched, 132.4 nCPM)
- CYP8B1: (cell type enhanced, 3.2 nCPM)
- DSC3: (cell type enhanced, 2.7 nCPM)
- B3GNT8: (cell type enhanced, 2.5 nCPM)
- TBC1D16: (cell type enhanced, 121.6 nCPM)
- LHFPL6: (cell type enhanced, 2276.8 nCPM)
- MBOAT1 (membrane bound glycerophospholipid O-acyltransferase 1): (cell type enhanced, 58.2 nCPM)
- TFF3: (group enriched, 4.4 nCPM)
- BMP1: (cell type enhanced, 38.7 nCPM)
- IHO1: (cell type enhanced, 33.8 nCPM)
- BMF (Bcl2 modifying factor): (cell type enhanced, 10.7 nCPM)
- HSPG2: (cell type enhanced, 104.3 nCPM)
- PON3: (group enriched, 51.7 nCPM)
- EMILIN1: (cell type enhanced, 33.1 nCPM)
- COBLL1: (group enriched, 837.8 nCPM)
- COPZ2: (group enriched, 26.4 nCPM)
- PLEK2: (cell type enriched, 3.2 nCPM)
- WNK4: (group enriched, 11.1 nCPM)
- KLK1: (cell type enhanced, 1.1 nCPM)
- C1QTNF7: (cell type enhanced, 55.0 nCPM)
- PGR: (group enriched, 83.6 nCPM)
- PLTP: (cell type enhanced, 119.7 nCPM)
- CSF1 (colony stimulating factor 1): (cell type enhanced, 159.8 nCPM)
- SNX33: (cell type enhanced, 16.1 nCPM)
- FZD2: (cell type enhanced, 24.3 nCPM)
- CAPN9: (group enriched, 2.9 nCPM)
- PKP2: (group enriched, 159.9 nCPM)
- EYA2: (cell type enhanced, 212.9 nCPM)
- CXCL1 (C-X-C motif chemokine ligand 1): (group enriched, 6.3 nCPM)
- SLPI: (group enriched, 38.4 nCPM)
- FGF10: (cell type enhanced, 27.4 nCPM)
- R3HDML: (cell type enriched, 6.6 nCPM)
- RHBDF1: (group enriched, 27.9 nCPM)
- COL15A1: (cell type enriched, 502.6 nCPM)
- DEFB1: (group enriched, 2.5 nCPM)
- TNXB: (group enriched, 87.4 nCPM)
- PRRX2: (group enriched, 7.2 nCPM)
- KCNK17: (cell type enriched, 115.2 nCPM)
- DOCK6 (dedicator of cytokinesis 6): (cell type enhanced, 116.5 nCPM)
- FSTL1: (group enriched, 152.9 nCPM)
- LATS2 (large tumor suppressor kinase 2): (cell type enhanced, 123.5 nCPM)
- SCN5A: (cell type enhanced, 22.6 nCPM)
- ACP5 (acid phosphatase 5, tartrate resistant): (group enriched, 5.2 nCPM)
- OSR1: (cell type enhanced, 17.3 nCPM)
- EPHX1: (cell type enhanced, 139.5 nCPM)
- IL17RD: (cell type enhanced, 55.7 nCPM)
- TFAP2C: (group enriched, 12.7 nCPM)
- LRP1: (cell type enhanced, 578.6 nCPM)
- TMEM100: (cell type enhanced, 20.5 nCPM)
- SP5: (group enriched, 11.6 nCPM)
- LRRC38: (cell type enhanced, 21.9 nCPM)
- IQGAP2: (group enriched, 321.8 nCPM)
- EDN3: (group enriched, 146.8 nCPM)
- CEMIP: (cell type enriched, 5459.2 nCPM)
- FRRS1: (cell type enhanced, 18.5 nCPM)
- CYTL1: (group enriched, 139.8 nCPM)
- FZD9: (group enriched, 13.2 nCPM)
- VWA1 (von Willebrand factor A domain containing 1): (cell type enhanced, 63.1 nCPM)
- NAA11: (group enriched, 42.7 nCPM)
- KCNK2: (cell type enriched, 583.5 nCPM)
- LOXL1: (group enriched, 31.9 nCPM)
- GDPD5: (cell type enhanced, 44.7 nCPM)
- KLF4: (cell type enhanced, 36.6 nCPM)
- GNGT1: (cell type enhanced, 6.5 nCPM)
- TFPI2: (cell type enhanced, 24.7 nCPM)
- EHBP1L1 (EH domain binding protein 1 like 1): (group enriched, 31.6 nCPM)
- FGD6: (group enriched, 439.2 nCPM)
- MDFI: (group enriched, 34.3 nCPM)
- FRMD6: (cell type enhanced, 617.3 nCPM)
- MFAP5: (cell type enriched, 8.5 nCPM)
- LHCGR: (cell type enriched, 2.4 nCPM)
- EMILIN3: (group enriched, 41.5 nCPM)
- BICC1: (cell type enriched, 1315.7 nCPM)
- PHLDB2: (cell type enhanced, 328.1 nCPM)
- ZNF648: (group enriched, 4.2 nCPM)
- ADRA2C (adrenoceptor alpha 2C): (cell type enhanced, 19.1 nCPM)
- EFNB1: (cell type enhanced, 14.4 nCPM)
- COL13A1: (cell type enhanced, 146.6 nCPM)
- SELENBP1: (cell type enhanced, 41.2 nCPM)
- LTBP4: (cell type enhanced, 123.9 nCPM)
- MDK: (group enriched, 26.7 nCPM)
- PCDH18: (cell type enhanced, 46.6 nCPM)
- ERBB2: (group enriched, 34.0 nCPM)
- SERPINB1: (group enriched, 32.4 nCPM)
- SAMD9L: (cell type enhanced, 79.6 nCPM)
- FMO2: (cell type enriched, 361.2 nCPM)
- F10: (cell type enhanced, 49.8 nCPM)
- PF4V1: (cell type enhanced, 1.8 nCPM)
- TNFAIP6: (group enriched, 7.4 nCPM)
- MRC2 (mannose receptor C-type 2): (cell type enhanced, 249.1 nCPM)
- IGDCC4: (cell type enhanced, 64.8 nCPM)
- XPNPEP2: (cell type enhanced, 1.9 nCPM)
- EPSTI1: (group enriched, 103.3 nCPM)
- ANXA2: (cell type enhanced, 169.0 nCPM)
- PHETA2: (group enriched, 9.1 nCPM)
- TP63: (group enriched, 212.0 nCPM)
- SLC35G1: (cell type enhanced, 71.7 nCPM)
- GSDMD: (group enriched, 16.2 nCPM)
- FAP: (cell type enhanced, 61.2 nCPM)
- ISM1: (cell type enriched, 293.6 nCPM)
- NKD1: (cell type enhanced, 337.9 nCPM)
- IFI44L: (cell type enhanced, 191.0 nCPM)
- CASP7: (group enriched, 19.2 nCPM)
- FMO3: (group enriched, 18.1 nCPM)
- EBF1: (group enriched, 935.5 nCPM)
- STING1: (group enriched, 31.5 nCPM)
- AEBP1: (group enriched, 153.2 nCPM)
- EDA2R: (cell type enhanced, 14.1 nCPM)
- LAMA2: (group enriched, 6196.9 nCPM)
- PMP22: (cell type enhanced, 260.3 nCPM)
- HSPB2: (cell type enhanced, 21.8 nCPM)
- CASP4: (group enriched, 44.4 nCPM)
- SCARF2 (scavenger receptor class F member 2): (cell type enhanced, 39.6 nCPM)
- CDC50B: (group enriched, 9.4 nCPM)
- ZP1: (group enriched, 11.2 nCPM)
- PDGFRA: (group enriched, 133.8 nCPM)
- JUP: (cell type enhanced, 44.6 nCPM)
- ASPN: (group enriched, 201.0 nCPM)
- BNC2: (group enriched, 990.9 nCPM)
- CDH23 (cadherin related 23): (cell type enhanced, 113.8 nCPM)
- GJB6: (group enriched, 27.3 nCPM)
- BMP6: (group enriched, 404.5 nCPM)
- DCN: (group enriched, 1649.3 nCPM)
- GNG11: (cell type enhanced, 90.9 nCPM)
- ELN (elastin): (cell type enhanced, 136.4 nCPM)
- G0S2: (cell type enhanced, 13.4 nCPM)
- COL27A1: (group enriched, 101.2 nCPM)
- TCEA3: (cell type enhanced, 59.9 nCPM)
- CD4: (cell type enhanced, 71.2 nCPM)
- TGFBI: (group enriched, 15.6 nCPM)
- FOXS1: (cell type enhanced, 16.2 nCPM)
- COL6A3: (group enriched, 211.5 nCPM)
- HEPH: (group enriched, 66.2 nCPM)
- C19orf33: (group enriched, 5.1 nCPM)
- PID1: (cell type enhanced, 1300.7 nCPM)
- GLI2: (group enriched, 57.7 nCPM)
- IGF2: (group enriched, 396.0 nCPM)
- CYP11A1: (cell type enhanced, 18.9 nCPM)
- INHBB: (cell type enhanced, 16.2 nCPM)
- CPN2 (carboxypeptidase N subunit 2): (cell type enhanced, 1.1 nCPM)
- ARHGAP10 (Rho GTPase activating protein 10): (group enriched, 654.5 nCPM)
- CD248: (group enriched, 42.7 nCPM)
- IL40: (cell type enhanced, 2.9 nCPM)
- GABRE: (cell type enhanced, 26.5 nCPM)
- UACA: (cell type enhanced, 1031.7 nCPM)
- ITGA5: (group enriched, 27.5 nCPM)
- TWIST1: (cell type enhanced, 65.2 nCPM)
- TMEM114: (cell type enhanced, 4.7 nCPM)
- DNASE1L3: (cell type enhanced, 10.2 nCPM)
- XKR3: (cell type enhanced, 1.2 nCPM)
- IGFBP5: (cell type enhanced, 373.6 nCPM)
- FBLN5: (cell type enhanced, 161.6 nCPM)
- AMOTL1: (cell type enhanced, 227.5 nCPM)
- ITGA11: (cell type enriched, 154.7 nCPM)
- P2RY1: (group enriched, 26.3 nCPM)
- ENPP6: (group enriched, 140.7 nCPM)
- BST2: (cell type enhanced, 79.5 nCPM)
- CCDC9B: (cell type enhanced, 19.6 nCPM)
- THBS1: (group enriched, 84.0 nCPM)
- FNDC3B (fibronectin type III domain containing 3B): (cell type enhanced, 714.2 nCPM)
- CCDC80: (cell type enhanced, 52.7 nCPM)
- ESM1 (endothelial cell specific molecule 1): (group enriched, 6.8 nCPM)
- B3GNT9: (cell type enhanced, 8.3 nCPM)
- TBX18 (T-box transcription factor 18): (cell type enhanced, 666.5 nCPM)
- FLRT2: (cell type enhanced, 3299.2 nCPM)
- EFEMP2: (cell type enhanced, 36.7 nCPM)
- TXLNB: (cell type enhanced, 9.8 nCPM)
- GADL1: (group enriched, 47.5 nCPM)
- GBP2: (group enriched, 34.4 nCPM)
- RND3: (cell type enhanced, 180.1 nCPM)
- APOD: (cell type enriched, 2810.5 nCPM)
- COL6A2: (group enriched, 301.2 nCPM)
- DAPK2: (cell type enhanced, 68.0 nCPM)
- HEY1 (hes related family bHLH transcription factor with YRPW motif 1): (cell type enhanced, 61.6 nCPM)
- COL1A2 (collagen type I alpha 2 chain): (cell type enhanced, 815.9 nCPM)
- FGF1: (cell type enhanced, 259.4 nCPM)
- COL4A6: (cell type enhanced, 84.6 nCPM)
- BHMT2 (betaine--homocysteine S-methyltransferase 2): (cell type enhanced, 105.8 nCPM)
- ANGPTL7: (cell type enhanced, 4.7 nCPM)
- LPIN3: (cell type enhanced, 26.2 nCPM)
- CD79B: (group enriched, 8.8 nCPM)
- TLE1 (TLE family member 1, transcriptional corepressor): (cell type enhanced, 359.6 nCPM)
- C7 (complement C7): (cell type enriched, 381.7 nCPM)
- GLI3: (cell type enhanced, 171.7 nCPM)
- COL2A1: (cell type enhanced, 2.8 nCPM)
- GCGR: (cell type enhanced, 1.5 nCPM)
- SLC38A4: (cell type enhanced, 23.6 nCPM)
- KLRG2: (group enriched, 9.6 nCPM)
- VNN2: (group enriched, 11.2 nCPM)
- DHRS3: (group enriched, 57.2 nCPM)
- PTK7: (cell type enhanced, 99.5 nCPM)
- FHL2: (cell type enhanced, 320.3 nCPM)
- COL5A1: (cell type enhanced, 90.3 nCPM)
- WNT5B: (cell type enhanced, 107.2 nCPM)
- ALX3: (group enriched, 9.4 nCPM)
- BMP5 (bone morphogenetic protein 5): (cell type enriched, 354.8 nCPM)
- ADAMTSL3: (cell type enhanced, 424.5 nCPM)
- C1RL: (cell type enhanced, 82.2 nCPM)
- ENSG00000285218: (group enriched, 286.4 nCPM)
- TMEM45A: (cell type enhanced, 59.3 nCPM)
- MFAP4: (group enriched, 140.1 nCPM)
- VIT: (group enriched, 241.9 nCPM)
- SASH1: (cell type enhanced, 1017.8 nCPM)
- ZIC3: (cell type enhanced, 14.8 nCPM)
- OSR2 (odd-skipped related transciption factor 2): (cell type enhanced, 2.4 nCPM)
- EVC: (cell type enhanced, 41.7 nCPM)
- SLC43A3: (cell type enhanced, 9.6 nCPM)
- C1S: (cell type enriched, 348.0 nCPM)
- NGFR (nerve growth factor receptor): (group enriched, 9.4 nCPM)
- WDR86: (cell type enhanced, 181.8 nCPM)
- HSD17B2: (cell type enriched, 3.3 nCPM)
- OLFML1: (group enriched, 15.8 nCPM)
- TSPAN4: (group enriched, 61.5 nCPM)
- PEAR1: (group enriched, 45.2 nCPM)
- CAVIN2: (group enriched, 64.5 nCPM)
- OXER1: (cell type enhanced, 1.8 nCPM)
- F3: (cell type enhanced, 443.7 nCPM)
- PLEKHA4: (cell type enhanced, 16.3 nCPM)
- MEDAG: (group enriched, 10.4 nCPM)
- EBF2: (cell type enhanced, 141.7 nCPM)
- CMKLR1: (group enriched, 117.4 nCPM)
- LUM: (group enriched, 102.4 nCPM)
- FKBP6: (cell type enhanced, 2.1 nCPM)
- GPNMB: (group enriched, 76.6 nCPM)
- ANXA5: (cell type enhanced, 163.7 nCPM)
- MEOX2: (group enriched, 57.0 nCPM)
- PI16: (cell type enhanced, 33.8 nCPM)
- AIRE: (cell type enhanced, 15.0 nCPM)
- KCNIP1: (cell type enhanced, 728.7 nCPM)
- GYPC: (cell type enhanced, 71.2 nCPM)
- TSLP: (cell type enhanced, 3.2 nCPM)
- HIC1: (group enriched, 60.5 nCPM)
- GBX1: (group enriched, 2.5 nCPM)
- BMP4: (cell type enhanced, 26.8 nCPM)
- CRYGN: (cell type enriched, 4.7 nCPM)
- SLC6A13: (group enriched, 408.5 nCPM)
- SLC22A11: (cell type enriched, 1.1 nCPM)
- SLC16A12: (group enriched, 261.7 nCPM)
- EYA1 (EYA transcriptional coactivator and phosphatase 1): (group enriched, 360.1 nCPM)
- SLC6A20: (group enriched, 253.3 nCPM)
- KIAA1210: (cell type enriched, 3.5 nCPM)
- TPM1: (cell type enhanced, 737.0 nCPM)
- COL7A1: (cell type enhanced, 64.9 nCPM)
- DDAH2: (group enriched, 37.5 nCPM)
- HES1: (group enriched, 62.2 nCPM)
- GJB2: (cell type enriched, 20.4 nCPM)
- NID1: (cell type enhanced, 284.6 nCPM)
- TCF7L1: (group enriched, 216.8 nCPM)
- ITGBL1: (cell type enhanced, 162.8 nCPM)
- AC132217.2: (group enriched, 2.9 nCPM)
- SLC7A2: (cell type enhanced, 129.3 nCPM)
- CFH: (group enriched, 269.5 nCPM)
- TMEM71: (cell type enhanced, 56.2 nCPM)
- OAF: (cell type enhanced, 152.3 nCPM)
- F2RL2: (group enriched, 1.6 nCPM)
- LFNG: (group enriched, 24.0 nCPM)
- NID2: (cell type enhanced, 182.5 nCPM)
- TRIM6: (cell type enhanced, 9.1 nCPM)
- ANXA1: (group enriched, 148.8 nCPM)
- AKR1C1: (cell type enhanced, 81.0 nCPM)
- TPCN1: (cell type enhanced, 439.5 nCPM)
- ZIC4: (cell type enhanced, 88.2 nCPM)
- WNT5A: (cell type enhanced, 72.1 nCPM)
